# HOXD10 (homeobox D10)

Organism: Homo sapiens
Source: ChEA3 tissue library, muscle
Content: genes co-expressed with the factor in samples of this tissue

Co-expressed genes (300):
HOXD11, HOXD9, HOXD13, RP5-862P8.2, PLAC1, MNX1, CDC7, HMX1, GSTM3P1, SPDYC, ZIC5, NKX2-1, CKMT1B, RP11-746P2.3, EXO1, RPS2, BARHL2, FANCI, FANCA, CDT1, RP6-24A23.6, RBM11, IRS4, CKMT1A, DLX4,
HMX2, CLPSL2, CDC25A, LBR, CALCB, GLA, NKX2-8, RAC3, RFC5, FANCD2, ZIC2, RNASEH2A, RAD54L, NCAPG2, MYT1, CSNK1E, PRSS30P, CDC45, HOXB9, MAP7D2, MAPK8IP2, CARMIL3, RFC3, GFI1, FOXG1,
DMBX1, CHTF18, DTL, CRYGD, SFTA3, NUP205, RADX, NKX2-2, TCOF1, RNF138, RP11-599J14.2, PHGDH, HNRNPA1, CAMKV, RECQL4, FOXB1, EME1, ZIC3, MYBL2, TIMELESS, TICRR, HOXA13, SMIM45, MAD2L1, CDC6,
SMC1A, JAKMIP1, BLM, LIG1, RPS4X, USP1, UTF1, AP000936.1, ASF1B, ZWINT, SEPTIN3, PRDM13, RDM1, BEND4, PMAIP1, NMU, PDX1, RRP1B, DDX12P, PRSS16, SNRPB, CBY2, FOXC1, PKMYT1, NUP210,
CDK2, HMGN1, DHFR, DDX11, RFC2, ARF1, ELOVL2, NCAPD3, DONSON, CDK1, CDCA5, ZNF503, GLB1L2, HDAC1, NEMP1, FANCG, E2F2, MCM4, RPL4, NUP62CL, SCML2, TROAP, NKX2-4, RP11-819M15.2, EEF1G,
TP73, POLD1, LARGE2, MCM3, SCML1, RPL7A, FBXO5, DUSP9, MZT1, MCM2, PCNA, RAD51AP1, PYGL, RRM2P3, SULT4A1, MIS18A, SYNGR4, NUDT10, CDCA7, AGK, PRR14, ESPL1, GLO1, ERO1B, SMARCD1,
PARP1, RPL36A, BEX5, THOC3, RP11-22B23.1, GRID2IP, PKN3, TOMM20, HOXD12, HAUS6, PRC1, KCNK1, SLAIN1, E2F6P4, CRHR1, BCOR, CDX2, HEY1, IQGAP3, P2RX2, CD19, POLE, NUSAP1, ASNS, GRK6,
RFC4, MCM10, NHLH2, H2BW1, GPR180, FEN1, SLC35B4, UPF3B, EDARADD, RHBDL3, DCLRE1A, SHISA8, CBS, GINS1, RPL8, ATP12A, BORA, NCAPH, JPT2, ACAD11, HMGN2, KLRG2, MCM7, IQGAP2, ADAMTS20,
RBBP7, DARS2, CNOT6, SNX10, PRAC2, RPL39, CASP2, SRP9, KIF22, SLC7A3, AURKB, ZBTB33, AC007919.18, CENPH, HPRT1, GDI1, HBQ1, GTSE1, SP9, MAP7, ALG6, YWHAE, RMI2, CTAGE3P, HOXB8,
NR5A1, NUP133, GTPBP3, SLC25A35, DSN1, ARHGAP19, DSG2, RCC2, ECEL1P1, MDC1, ANKRD34B, RUMY4, RSPO2, HNRNPAB, COCH, TCF19, ERCC6L, EVX1, GPR27, RUMY2, PTBP1, VHL, RNF40, EVX2, YARS1,
PASK, C1orf35, PRPS1, SFXN1, NCAPH2, MSH6, RAB6D, EN2, MMD2, PPP1R8, RBBP4, PRELID1P1, TMEM106C, AC091654.7, INTS14, SSRP1, NEFM, LRRC3, NEIL3, GMNN, ATAD5, MORF4L2, NKRF, PALM3, POLA2,
SLC27A2, CENPU, PABIR2, FAM89A, HASPIN, LY6G6D, RHOV, SST, H1-0, GNG13, PTGES3, ZNF24, GEMIN4, HOXA5, SMC4, TP53, HNRNPH1, RSPO4, POU3F2, TEDC2, TRAIP, LRCH2, FOXRED2, MAGEB2, GGT1
